Organism: Homo sapiens
Source: GenCC gene-disease validity submissions

Genes (1):
- PIK3CD (phosphatidylinositol-4,5-bisphosphate 3-kinase catalytic subunit delta): moderate (autosomal recessive, Ambry Genetics); definitive (autosomal recessive, ClinGen) PMID:9235916 PMID:12130661; limited (unknown, Labcorp Genetics (formerly Invitae)) PMID:29180244 PMID:30040974; strong (autosomal recessive, PanelApp Australia) PMID:16984281 PMID:24136356

Disease: immunodeficiency 14b, autosomal recessive
Identifier: MONDO:0023655
